Organism: Caenorhabditis elegans
Source: Alliance of Genome Resources disease annotations
Evidence codes: IEA electronic annotation

Associated genes (1):
- eipr-1 (EARP-interacting protein 1): implicated via orthology, IEA based on EIPR1 (Hsa)

Disease: neurodevelopmental disorder with spasticity, hypoplasia of the corpus callosum, and recurrent infections
An autosomal recessive intellectual developmental disorder that is characterized by global developmental delay apparent from infancy, failure to thrive with poor overall growth, delayed walking or inability to walk, and severe to profoundly impaired intellectual development with absent or poor speech, and that has material basis in homozygous mutation in the EIPR1 gene on chromosome 2p25.
Identifier: DOID:0081465
Parent terms: is a autosomal recessive intellectual developmental disorder
